Organism: Homo sapiens
Source: Harmonizome dataset GeneRIF Biological Term Annotations
Set type: biological term
Association: gene-biological term associations from literature-supported statements describing functions of genes
Measurement: association by literature curation

Genes (10):
AIRE B2M HLA-B HLA-E LTK PDCD1 SH2B3 TLR2 TP63 TRA

Gene list: selfreactive
